Phenotype: Pulmonary venous occlusion
Species: Homo sapiens
Database: Human Phenotype Ontology gene annotations
Description: Substantial narrowing or blockage of small pulmonary veins as a result of disorganized smooth muscle hypertrophy and collagen matrix deposition.
Identifier: HP:0006518
Synonyms: Pulmonary venous stenosis
Parent terms: is a Abnormal pulmonary vein morphology

Genes with this phenotype in their diseases (2):
- BMPR2 (bone morphogenetic protein receptor type 2): pulmonary venoocclusive disease 1 (OMIM:265450)
- EIF2AK4 (eukaryotic translation initiation factor 2 alpha kinase 4): pulmonary venoocclusive disease 2 (OMIM:234810)
